Periodontitis
Homo sapiens, Harmonizome dataset HuGE Navigator Gene-Phenotype Associations

Set type: phenotype
Association: gene-phenotype associations by automated GWAS curation
Measurement: genetic association by text-mining

Genes (129):
- ACE (angiotensin I converting enzyme)
- ACKR1 (atypical chemokine receptor 1 (Duffy blood group))
- ADIPOR1 (adiponectin receptor 1)
- ALDH2 (aldehyde dehydrogenase 2 family member)
- C5 (complement C5)
- CALCR (calcitonin receptor)
- CAMTA1 (calmodulin binding transcription activator 1)
- CCL5 (C-C motif chemokine ligand 5)
- CCR5 (C-C motif chemokine receptor 5)
- CD14 (CD14 molecule)
- CD209 (CD209 molecule)
- CDKN2A (cyclin dependent kinase inhibitor 2A)
- CDKN2B (cyclin dependent kinase inhibitor 2B)
- COL17A1 (collagen type XVII alpha 1 chain)
- COL1A1 (collagen type I alpha 1 chain)
- COL4A1 (collagen type IV alpha 1 chain)
- CRP (C-reactive protein)
- CSF1 (colony stimulating factor 1)
- CTLA4 (cytotoxic T-lymphocyte associated protein 4)
- CTSC (cathepsin C)
- CTSD (cathepsin D)
- CXCL8 (C-X-C motif chemokine ligand 8)
- CXCR2 (C-X-C motif chemokine receptor 2)
- CYBA (cytochrome b-245 alpha chain)
- CYP1A1 (cytochrome P450 family 1 subfamily A member 1)
- CYP2E1 (cytochrome P450 family 2 subfamily E member 1)
- DDX39B (DExD-box helicase 39B)
- DEFB1 (defensin beta 1)
- DPP4 (dipeptidyl peptidase 4)
- EDN1 (endothelin 1)
- EGF (epidermal growth factor)
- ESR1 (estrogen receptor 1)
- FASLG (Fas ligand)
- FCAR (Fc alpha receptor)
- FCER1A (Fc epsilon receptor Ia)
- FCGR1A (Fc gamma receptor Ia)
- FCGR2A (Fc gamma receptor IIa)
- FCGR2B (Fc gamma receptor IIb)
- FCGR3A (Fc gamma receptor IIIa)
- FCGR3B (Fc gamma receptor IIIb)
- FGB (fibrinogen beta chain)
- FGL2 (fibrinogen like 2)
- FPR1 (formyl peptide receptor 1)
- GNRH1 (gonadotropin releasing hormone 1)
- GSTM1 (glutathione S-transferase mu 1)
- GSTT1 (glutathione S-transferase theta 1)
- HLA-A (major histocompatibility complex, class I, A)
- HLA-B (major histocompatibility complex, class I, B)
- HLA-C (major histocompatibility complex, class I, C)
- HLA-DPB1 (major histocompatibility complex, class II, DP beta 1)
- HLA-DQB1 (major histocompatibility complex, class II, DQ beta 1)
- HLA-DRB1 (major histocompatibility complex, class II, DR beta 1)
- HLA-DRB3 (major histocompatibility complex, class II, DR beta 3)
- HLA-DRB4 (major histocompatibility complex, class II, DR beta 4)
- HLA-DRB5 (major histocompatibility complex, class II, DR beta 5)
- HLA-E (major histocompatibility complex, class I, E)
- HSPG2 (heparan sulfate proteoglycan 2)
- HTN3 (histatin 3)
- ICAM1 (intercellular adhesion molecule 1)
- ICOS (inducible T cell costimulator)
- IFNG (interferon gamma)
- IFNGR1 (interferon gamma receptor 1)
- IL10 (interleukin 10)
- IL12A (interleukin 12A)
- IL12B (interleukin 12B)
- IL12RB1 (interleukin 12 receptor subunit beta 1)
- IL12RB2 (interleukin 12 receptor subunit beta 2)
- IL13 (interleukin 13)
- IL16 (interleukin 16)
- IL17A (interleukin 17A)
- IL17F (interleukin 17F)
- IL18 (interleukin 18)
- IL1A (interleukin 1 alpha)
- IL1B (interleukin 1 beta)
- IL1R1 (interleukin 1 receptor type 1)
- IL1R2 (interleukin 1 receptor type 2)
- IL1RN (interleukin 1 receptor antagonist)
- IL2 (interleukin 2)
- IL23R (interleukin 23 receptor)
- IL24 (interleukin 24)
- IL4 (interleukin 4)
- IL4R (interleukin 4 receptor)
- IL6 (interleukin 6)
- IL6R (interleukin 6 receptor)
- IL6ST (interleukin 6 cytokine family signal transducer)
- KRT23 (keratin 23)
- LTA (lymphotoxin alpha)
- MBL2 (mannose binding lectin 2)
- MIR146A (microRNA 146a)
- MIR499A (microRNA 499a)
- MMP1 (matrix metallopeptidase 1)
- MMP12 (matrix metallopeptidase 12)
- MMP2 (matrix metallopeptidase 2)
- MMP3 (matrix metallopeptidase 3)
- MMP9 (matrix metallopeptidase 9)
- MOK (MOK protein kinase)
- MTHFR (methylenetetrahydrofolate reductase)
- NFKBIL1 (NFKB inhibitor like 1)
- NOD1 (nucleotide binding oligomerization domain containing 1)
- NOD2 (nucleotide binding oligomerization domain containing 2)
- NOS3 (nitric oxide synthase 3)
- PIK3R1 (phosphoinositide-3-kinase regulatory subunit 1)
- PLAT (plasminogen activator, tissue type)
- PPARG (peroxisome proliferator activated receptor gamma)
- PTGDS (prostaglandin D2 synthase)
- PTGER3 (prostaglandin E receptor 3)
- PTGS2 (prostaglandin-endoperoxide synthase 2)
- PTX3 (pentraxin 3)
- S100A8 (S100 calcium binding protein A8)
- SELE (selectin E)
- SERPINA1 (serpin family A member 1)
- SERPINE1 (serpin family E member 1)
- SFTPD (surfactant protein D)
- SLC11A1 (solute carrier family 11 member 1)
- SLC6A4 (solute carrier family 6 member 4)
- SPP1 (secreted phosphoprotein 1)
- TGFB1 (transforming growth factor beta 1)
- TIMP2 (TIMP metallopeptidase inhibitor 2)
- TLR2 (toll like receptor 2)
- TLR4 (toll like receptor 4)
- TMEM258 (transmembrane protein 258)
- TNF (tumor necrosis factor)
- TNFRSF11A (TNF receptor superfamily member 11a)
- TNFRSF11B (TNF receptor superfamily member 11b)
- TNFRSF1A (TNF receptor superfamily member 1A)
- TNFRSF1B (TNF receptor superfamily member 1B)
- TNFSF11 (TNF superfamily member 11)
- VAMP3 (vesicle associated membrane protein 3)
- VDR (vitamin D receptor)
